Abnormality of the renal tubule
Homo sapiens, Enrichr library DisGeNET

Set type: genes associated with a disease
Resource: https://www.disgenet.org

Genes (9):
- SHPK (sedoheptulokinase)
- ALG8 (ALG8 alpha-1,3-glucosyltransferase)
- KCNJ10 (potassium inwardly rectifying channel subfamily J member 10)
- OCRL (OCRL inositol polyphosphate-5-phosphatase)
- NPHS1 (NPHS1 adhesion molecule, nephrin)
- MRPS22 (mitochondrial ribosomal protein S22)
- GLA (galactosidase alpha)
- UMOD (uromodulin)
- CA2 (carbonic anhydrase 2)
